Fucose
Homo sapiens, Probes & Drugs

Targets (17):
- F7 (coagulation factor VII): inhibitor
- ELANE (elastase, neutrophil expressed): inhibitor
- LECB: biochemical pActivity 5.56
- SELE (selectin E): inhibitor
- CTSS (cathepsin S): inhibitor
- LTF (lactotransferrin): inhibitor
- ACHE (acetylcholinesterase (Yt blood group)): inhibitor
- FCER1G (Fc epsilon receptor Ig): inhibitor
- GLA (galactosidase alpha): inhibitor
- CTLA4 (cytotoxic T-lymphocyte associated protein 4): inhibitor
- IGF1R (insulin like growth factor 1 receptor): inhibitor
- BCHE (butyrylcholinesterase): inhibitor
- SELP (selectin P): inhibitor
- LECA: biochemical pActivity 5.54
- C1S (complement C1s): inhibitor
- PLAU (plasminogen activator, urokinase): inhibitor
- DPP4 (dipeptidyl peptidase 4): inhibitor
